Interneuron, Nucleus accumbens
Mus musculus, CellMarker 2.0

Cell Ontology: CL:0000099
Papers: Decoding molecular and cellular heterogeneity of mouse nucleus accumbens. Nature neuroscience 2021 (PMID 34663959)
Tissue: Nucleus accumbens
Condition: normal

Marker genes (3):
- Chat (choline O-acetyltransferase): experiment (PMID 34663959)
- Pvalb (parvalbumin): experiment (PMID 34663959)
- Resp18 (regulated endocrine-specific protein 18): experiment (PMID 34663959)
